Organism: Danio rerio
Source: FishEnrichr library GO Biological Process GeneRIF Predicted zscore
Set type: genes predicted for the term from their co-expression with genes already linked to it

Genes (97):
- ackr3b (atypical chemokine receptor 3b)
- acvrl1 (activin A receptor like type 1)
- ahr2 (aryl hydrocarbon receptor 2)
- amotl2a (angiomotin like 2a)
- aqp1a.1 (aquaporin 1 (Colton blood group) a, tandem duplicate 1)
- aqp8a.1 (aquaporin 8a, tandem duplicate 1)
- cav1 (caveolin 1)
- ccdc80 (coiled-coil domain containing 80)
- cd2ap (CD2 associated protein)
- cdh5 (cadherin 5)
- cldn5a (claudin 5a)
- creb3l2 (cAMP responsive element binding protein 3 like 2)
- crip2 (cysteine rich protein 2)
- dll4 (delta like canonical Notch ligand 4)
- dusp6 (dual specificity phosphatase 6)
- egfl7 (EGF like domain multiple 7)
- egfra (epidermal growth factor receptor a (erythroblastic leukemia viral (v-erb-b) oncogene homolog, avian))
- egr1 (early growth response 1)
- ehd1b (EH domain containing 1b)
- eng (endoglin)
- entpd1 (ectonucleoside triphosphate diphosphohydrolase 1)
- epas1b (endothelial PAS domain protein 1b)
- ephb4b (eph receptor B4b)
- esama (endothelial cell adhesion molecule a)
- fermt2 (FERM domain containing kindlin 2)
- fosab (Fos proto-oncogene, AP-1 transcription factor subunit b)
- fosl2 (FOS like 2, AP-1 transcription factor subunit)
- foxc1b (forkhead box C1b)
- foxd3 (forkhead box D3)
- frem1b (Fras1 related extracellular matrix 1b)
- fzd2 (frizzled class receptor 2)
- gadd45aa (growth arrest and DNA damage inducible alpha a)
- gadd45ab (growth arrest and DNA damage inducible alpha b)
- gas6 (growth arrest specific 6)
- gna12a (G protein subunit alpha 12a)
- havcr1 (hepatitis A virus cellular receptor 1)
- heg1 (heart development protein with EGF like domains 1)
- hes1 (hes family bHLH transcription factor 1)
- hey2 (hes related family bHLH transcription factor with YRPW motif 2)
- hspg2 (heparan sulfate proteoglycan 2)
- igf2b (insulin like growth factor 2b)
- igfbp6b (insulin like growth factor binding protein 6b)
- il4r.1 (interleukin 4 receptor, tandem duplicate 1)
- il6st (interleukin 6 cytokine family signal transduce)
- irf7 (interferon regulatory factor 7)
- itga5 (integrin subunit alpha 5)
- itgb1a (integrin subunit beta 1a)
- jdp2b (Jun dimerization protein 2b)
- kank3 (KN motif and ankyrin repeat domains 3)
- kdm6ba (lysine demethylase 6Ba)
- kdr (kinase insert domain receptor (a type III receptor tyrosine kinase))
- kdrl (kinase insert domain receptor like)
- klf6a (KLF transcription factor 6a)
- ltbp3 (latent transforming growth factor beta binding protein 3)
- lyn (LYN proto-oncogene, Src family tyrosine kinase)
- mcamb (melanoma cell adhesion molecule b)
- mmp14b (matrix metallopeptidase 14b (membrane-inserted))
- mmp15b (matrix metallopeptidase 15b)
- mmp2 (matrix metallopeptidase 2)
- mpeg1.1 (macrophage expressed 1, tandem duplicate 1)
- msna (moesin a)
- myo1cb (myosin Ic, paralog b)
- notch1b (notch receptor 1b)
- optn (optineurin)
- pard6gb (par-6 family cell polarity regulator gamma b)
- pdgfra (platelet-derived growth factor receptor, alpha polypeptide)
- piezo1 (piezo type mechanosensitive ion channel component 1 (Er blood group))
- plod1a (procollagen-lysine, 2-oxoglutarate 5-dioxygenase 1a)
- pmaip1 (phorbol-12-myristate-13-acetate-induced protein 1)
- qkia (QKI, KH domain containing, RNA binding a)
- rab5ab (RAB5A, member RAS oncogene family, b)
- rhoua (ras homolog family member Ua)
- rock2a (rho-associated, coiled-coil containing protein kinase 2a)
- rpl22 (ribosomal protein L22)
- rpl36 (ribosomal protein L36)
- sdc4 (syndecan 4)
- selenon (selenoprotein N)
- slc20a1b (solute carrier family 20 member 1b)
- smad1 (SMAD family member 1)
- socs3a (suppressor of cytokine signaling 3a)
- sox18 (SRY-box transcription factor 18)
- sox7 (SRY-box transcription factor 7)
- sox9b (SRY-box transcription factor 9b)
- spry4 (sprouty homolog 4 (Drosophila))
- srgap2 (SLIT-ROBO Rho GTPase activating protein 2)
- sting1 (stimulator of interferon response cGAMP interactor 1)
- tgfb3 (transforming growth factor, beta 3)
- tie1 (tyrosine kinase with immunoglobulin-like and EGF-like domains 1)
- tmem88a (transmembrane protein 88 a)
- tnfb (tumor necrosis factor b (TNF superfamily, member 2))
- tnfrsf1a (tumor necrosis factor receptor superfamily, member 1a)
- trpv4 (transient receptor potential cation channel, subfamily V, member 4)
- tspan36 (tetraspanin 36)
- wls (Wnt ligand secretion mediator)
- yap1 (Yes1 associated transcriptional regulator)
- zbtb16a (zinc finger and BTB domain containing 16a)
- zeb1b (zinc finger E-box binding homeobox 1b)

Gene list: negative regulation of cell differentiation (GO:0045596)
